# GUGAUCU

Organism: Gallus gallus
Source: miEAA, miRBase Seed family mature

microRNAs (1):
- gga-miR-7470-5p
